PKD domain
Homo sapiens, Harmonizome dataset InterPro Predicted Protein Domain Annotations

Link: https://www.ebi.ac.uk/interpro/entry/IPR000601
Set type: protein domain
Association: protein-protein domain associations by sequence similarity to domain signatures
Measurement: association by computational motif search

Genes (11):
- GPNMB (glycoprotein nmb)
- KIAA0319 (KIAA0319)
- KIAA0319L (KIAA0319 like)
- LRP11 (LDL receptor related protein 11)
- PKD1 (polycystin 1, transient receptor potential channel interacting)
- PKD1L1 (polycystin 1 like 1, transient receptor potential channel interacting)
- PMEL (premelanosome protein)
- SORCS1 (sortilin related VPS10 domain containing receptor 1)
- SORCS2 (sortilin related VPS10 domain containing receptor 2)
- SORCS3 (sortilin related VPS10 domain containing receptor 3)
- TMEM130 (transmembrane protein 130)
